Organism: Homo sapiens
Source: DIANA-TarBase v9

Targets supported by Chimeric fragments, PAR-CLIP (1):
- MZT1 (mitotic spindle organizing protein 1)

Targets supported by HITS-CLIP (2146):
FKBP1B, RCOR1, TNS2, SIN3A, LTN1, MYO5A, MYOF, CDC50A, ACBD3, ARGLU1, HS3ST5, TMEM259, ANXA6, NR4A1, CUTA, USP33, HSPA13, ACSL3, KCNB2, LHFPL2, FSD1L, CADM2, ATP6V0C, VANGL2, SPPL2A,
SOCS7, PTPRE, PLK3, PRAG1, ANGEL2, CD47, UBAP2, CEP85L, ATRAID, SRSF2, DLG1, CAP2, KARS1, KCTD16, IPO5, LAMTOR1, ENSG00000124593, BAIAP2, SLA, SERPINF1, LIN7C, DDX1, NIPBL, PCDHGA2, RANGAP1,
MATN2, TRMT2A, ZNF446, CCT3, TRPM7, TMCC1, HELZ, ALDH1L1, LOC128125822, SPTBN1, MGA, JAZF1, STAMBP, ARHGEF9, INTS2, RGS4, MAP4K5, THUMPD2, APBB3, ADCYAP1, MAN2A2, LRP1B, CEMIP2, TAGLN3, PURA,
SLITRK3, HBA2, GABRG2, SBF2, MITF, ZBTB20, FGFR1, AMOT, IDH3G, ALDOC, CSGALNACT1, WBP1L, MAGED2, AURKB, CASKIN2, PPA1, RHEB, EPB41L1, TOMM70, PHF19, POLK, ASAP2, WNK3, ZNF451, GANAB,
NWD2, HDAC4, RBM23, SEC16A, COL1A2, LGMN, DNAJA1, CP, TEK, PI4KB, DDX6, BTBD1, LMTK3, DIAPH2, ENSG00000256206, B3GALT2, SYT1, TMEM132C, ANXA5, KDM2A, ARFGEF2, DCP1B, MSI2, GFRA2, FLRT2,
TESPA1, PRRC2C, ATP5PB, SUPT16H, TTBK1, PCDH7, AGPAT4, ITSN2, NOVA1, PCDH9, MYADM, NHSL2, ENSG00000263020, FAM91A1, KALRN, NOTCH2, RAB21, BCAP31, PTPRZ1, SYN1, RPL13A, RBFOX3, HPCAL4, POMGNT2, ENSG00000257767,
CFAP97, CPLANE1, HNRNPA2B1, INPP5J, AGRN, TUBB, SUPT5H, STT3A, SLC25A28, SLC9A1, MAT2B, DSTYK, CHMP4B, PCDHGB6, UTP20, PPP2R5B, ZBTB44, PES1, ZNF462, RAB6B, NTRK2, NOL4L, MAST1, CTTNBP2, RAB40B,
CLIP1, PHF24, DDX39B, MIDEAS, VSTM2B, SULT4A1, ENSG00000255508, AHDC1, FAM171A1, MICU2, PRPF8, SPTLC2, HIVEP2, ASTN1, XBP1, ECPAS, DYNC1I1, RPL11, GTF3C2, SLC38A2, MSI1, SMAD3, TF, ZDHHC15, CAPN5,
RBM33, PPP1R14B, RNF208, TAF5L, LLGL2, FAM114A2, STAT5B, GLS, CRIM1, ANK3, VPS36, NANS, HSPG2, CCN5, PRKAR1A, AFF3, ADAM22, RAE1, KCNA3, VPS13A, RPGRIP1L, CCDC149, TMLHE, BICD2, SH2D3C,
GREB1L, TSKU, SEPTIN5, RGS7BP, TSC22D2, BCAN, SPEN, PCDHGA11, PLAA, DNAJC21, BMPR1A, CSRNP3, RIMS1, LRCH1, CRELD1, MORF4L2, SEPT5-GP1BB, THBS2, SEMA4C, MTCL2, BTG1, KDM4B, CCDC85A, PHF8, CTDSPL2,
UPF3B, SOX5, CNOT1, PRRC2A, SEC31A, MAP1A, NAA38, PTGES3L-AARSD1, MAP6, IGHMBP2, PLXNA1, FAM78B, PREPL, PTBP3, OAZ2, CACNA1C, SPOPL, CCDC80, CPEB2, XIAP, CSMD2, SEPTIN11, ENSG00000289720, CPS1, MID1IP1,
MRPS16, YY1AP1, CORO2B, FOSB, PARVA, SDHA, ENSG00000288550, PPP4R3A, MAN2B1, ITPR3, RASGRP2, ZNF148, MAPK1, SHISA5, PCF11, NF1, MPDZ, KIF1A, PIGB, PLEKHA6, CDK5RAP1, SEPTIN7, LONRF2, ZNF281, MYEF2,
STARD9, CYBC1, AGO3, PRKCZ, PIP4P1, DENND1A, NT5DC3, NDUFB11, BEX4, UBP1, RNF14, RSBN1L, COBL, ZNF362, UBIAD1, PPIA, SYT14, TAMM41, SH3BP2, HMCN1, SNX24, ST6GAL2, SCN1A, CTC1, TTC9B,
SEC24C, ENSG00000288894, MFAP1, ENSG00000260729, DOLK, WAC, RNF149, DGKG, SLC1A2, APBB2, ARF4, ZNF608, MYRF, ROBO2, NCDN, GNA12, CDIPT, PPP1CC, TRIM24, DIP2C, VEZF1, RNF11, ATP6V1B2, MEX3D, KDELR1,
SEL1L3, TPR, ATG4B, FOXP2, OLFM3, CSNK1G3, ZNF408, GPBP1L1, FKBP9, FMO2, CNKSR3, DDB1, MAGI1, RUNX1T1, RAC1, ENSG00000289690, NRCAM, PHYHIPL, STX2, CLIP4, SNX14, KLHL13, CNTNAP2, CORO1C, SEMA6A,
NRXN2, MX2, EDIL3, SZT2, SUDS3, WDR17, GNAL, BAG3, SLC10A3, UBOX5, ENSG00000285283, PRPF6, GIGYF1, CCND1, KIFAP3, RIMS4, ABL2, NFIC, NFKBIE, TUT1, HMGCS1, ENSG00000284820, QRICH1, RAB2B, URB1,
MED13L, PAN2, ENSG00000285505, NPTX2, HAUS6, CUL5, SAMD12, PDE7B, PDZD4, DDX3X, JUND, PEAK1, NSL1, RAB11FIP4, YPEL5, PTPRM, TOB1, CPEB3, NFASC, MTMR10, GOPC, PDHB, ATP5F1B, SMAD5, EXOC8,
EIF4G3, GTF2B, ATF4, RELN, TTC21B, TSPYL5, BCKDHB, EIF5B, PTP4A2, MAN1A2, ZNF780A, OSBPL1A, RIT1, GPR37, POLR1E, ATR, GRM3, ENSG00000288710, ANK2, FBLN1, TXNIP, BCL9L, CELSR3, ZNF704, DAGLA,
HNRNPM, CDH2, PHF3, TMEM38B, FAM168A, CDC42BPA, ARL8B, PTEN, ARHGAP18, PDCD11, KCNMA1, DNER, AFDN, RBBP4, ADK, PLCXD3, ARHGAP32, CSNK2B, MTCL3, NOL11, YWHAB, PPP3CB, L1CAM, TGFBRAP1, ATP1A2,
SLC30A8, SPRED1, CIBAR1, ZNF10, UTRN, BIRC6, EPC2, MAN2A1, OXR1, TPPP, DYNC1H1, CSF1, PHF20, SOBP, DMD, GTF3C3, SORL1, FLNC, OTUB1, SMYD3, STXBP1, NUP205, LIMA1, UBFD1, NCKAP1,
PCDHGB7, KCNF1, VPS37C, CD68, NDRG2, WBP2, LRRK1, IL6R, SMIM13, FOXO3, SNX3, EHD3, KLHL22, FERRY3, PCDHGA4, PDCD10, TRIM68, SLC49A4, DTX4, MATR3, EMSY, MCM4, OPTN, CD276, MAPRE2,
CACNG8, FUBP1, GSPT1, CXXC5, FKBP4, FAM161B, TP53, CNTNAP5, STT3B, SMYD1, TDP2, FAT4, MMP17, MIA3, YBX3, GPR21, CBX5, TRIB1, PTPRF, FAM219B, TAF15, NXN, MEN1, VMA21, SYNGR2,
ANKHD1-EIF4EBP3, LLGL1, RPL8, HNRNPR, HACD2, EEFSEC, COX11, FAM120A, BNIP2, TMEM131, ACOX1, FAM234B, FBLN5, RIC8A, FAM117B, PCSK1N, ABCA2, GFRA1, SCN8A, CABLES1, JARID2, STRN, ADNP, STXBP5, CACNB1,
RNF144A, YEATS2, LRRN4CL, PCDHGA1, TMEM106B, KIAA1549L, PCDHGC4, MGAT4A, TMEM185A, DCP1A, LIX1, MDH1, ITPKB, KAT6B, REXO4, NDFIP1, LMTK1, BLTP2, TMEM276, TMEM47, MYH9, ADGRB2, NR1D1, SAP30L, LRRN2,
TPI1, SLC30A4, ENSG00000259529, AKIRIN1, MAST4, PSMB5, SUPT7L, ZNF283, SMARCA5, CD46, TSLIG3B, DORIP1, SHISA9, KBTBD2, ADAM28, HSPA4L, MT-CO3, PALS1, MED14, ZFHX4, ELAPOR1, CLOCK, TUBA1B, CCSER2, RECQL,
RAP1GDS1, CMTR1, PCDH11Y, UBE3A, ARF1, SCG2, MYO9A, BCR, ERC1, CALM1, SLITRK2, TRERF1, HOMEZ, CYRIB, LMBRD2, ST3GAL5, GLTP, TRIM25, FLYWCH1, CLSTN1, RICTOR, CTRB1, DCLRE1B, ATXN1, HERC2,
CCAR1, FAM149A, RAP1GAP, MVB12B, ASB3, ATXN7L3B, CSDE1, POM121C, SSH2, TSPAN4, AMBRA1, GSN, ITPRIP, CAMSAP3, SEL1L, TIMMDC1, AQP4, RB1CC1, LARGE1, GMFB, SEMA6B, DCTN6, PTK2B, GIGYF2, AFG3L2,
EIF4E3, GDAP2, SSBP2, ENSG00000289027, GPR137C, SMC1A, SEPTIN3, COLGALT2, NR4A3, PAIP2, TCAF1, GAD2, HECTD4, SLC7A6, ARHGAP35, DDHD1, POMT1, MAPK8IP2, SEZ6L2, LONRF1, SFT2D1, CAMK2A, ARB2A, MLLT3, RSF1,
ARHGAP39, PNRC1, POLR1A, GABPA, ARID5B, MAPK3, ENSG00000268643, CASK, ENSG00000288520, TRIM44, RPA1, PSME3, NDUFAF6, TUT4, FLOT2, GPR34, COX18, IGBP1, SMNDC1, BFAR, DDAH1, MAS1, LRP11, TMEM8B, FERMT2,
LAMB1, RAB11FIP2, ELL2, CACNA1A, MEPCE, ASIC1, DCDC1, CD2AP, OBSCN, CRKL, GAPDH, SRPRA, STMN2, NAV2, NBEA, ATM, NSG2, CHN1, BIN1, OGT, OTUD1, TTC27, NCLN, RTN1, PPP2R5C,
SUGT1, AHNAK2, PCDHGA9, PPP1R9A, ITPR1, UBA1, MEF2D, SKP2, MTRR, TUBGCP3, LOC112694756, RIC1, HECTD2, CAT, NME7, DBNDD2, SPRY4, SLC33A1, GLCCI1, TRMT1L, ACSL6, MARS1, MAP2K1, DNAJC8, SLC6A15,
MYH14, HMGA2, DELE1, TMEM161A, DST, MSANTD3-TMEFF1, VPS18, DGAT1, SLCO4A1, CAMSAP2, ARK2C, CNNM4, RAB1B, AKR1B1, RANBP10, PGAP4, CHD9, SLC39A14, RAPGEF6, MLC1, MTMR4, ZNF639, NDP, PITPNM1, EGR1,
MED8, SLC30A7, MADD, SS18L1, SRRM2, KAT8, IGFBP5, ITCH, ARPP19, ENSG00000260272, MARK2, NCAM1, NPTN, SPRY1, RALY, JAG2, SMAD2, PDE10A, PKP4, PCDHGA7, PARD6A, CIC, SLF2, MYO9B, GBF1,
SPTSSB, SLC25A38, PCDHGA8, TMEM200A, TRAF4, CLTC, PANK2, MINPP1, AARSD1, NIPSNAP1, MAP3K9, YTHDC2, FOXK2, REEP5, SLC16A6, DPYSL2, PEG3, ZNF449, SENP6, OGA, KLHL2, PPP1R11, PHF2, PCDHGB5, TMEM87A,
TGM2, SLC36A1, PIANP, VPS54, PCDHGB4, ARPC4-TTLL3, TGIF1, ACTR3, LSM14A, GPRC5B, ARSD, POMK, TNPO2, FNDC3A, PSMA1, ST6GAL1, DSG2, ZNF358, TCF7L2, MBNL2, ZBTB25, ENSG00000284989, AEBP2, EEF2K, MYO10,
KCNAB2, USP20, SEMA7A, CCNT1, CNOT7, CALM3, TMEM266, LZTS3, ZDHHC17, SMARCA2, LIPT1, SNAP91, BORCS7, TTYH2, ZMYM3, UNKL, GPM6B, RDX, INF2, ST13, SERPINA1, TGFB2, SGSM2, RDH11, VRK1,
KIF3C, HCN3, GNB1L, FBXO11, WDR77, IDH3B, EPB41L3, MACIR, UCK2, VPS37A, ZNF516, CTTN, PGM2L1, NFATC2IP, BPNT2, PRKAG2, DAZAP1, DCX, ADCY2, ARL5B, PICALM, DNAJC3, DENND4A, GBA1, PIAS3,
LRRC41, ATF5, ACTR1A, LUC7L3, APCDD1, SRPK2, NRN1, DAB2IP, SHOC2, SCOC, ID3, ABCB6, KLHL25, TMX2-CTNND1, ATP6V1A, TNPO3, COL4A2, TADA1, EEIG1, GNAQ, SRGAP1, FAM8A1, ARRDC3, ARID4B, PRMT9,
PSMC2, CNTN2, GYG1, GEMIN4, EPS15, UBAC1, CRACDL, PPFIA2, PIEZO2, PIAS4, HERPUD1, HNRNPA1, IPO8, FUT8, RTCB, USP2, CHID1, EPHB6, CELSR2, DCLRE1A, COG4, CLASP1, DHCR24, ATP2A2, CRB1,
PCDHGB3, NDUFS1, ABLIM1, ANKH, PCGF2, LAMP2, TUBB2A, PTK2, PLCG1, NLGN2, MMP14, NMT1, NKRF, ITGB8, TSPAN13, IARS1, SBNO1, SLC35A2, DDX5, PGK1, MRC2, FAM199X, DDR1, CELF1, UQCC1,
ENTREP1, CHL1, DLL4, TSEN34, LAMP1, SORBS1, TXNL4B, MEGF9, FGF14, LRRC4, PCCB, EFHC1, ATP2B4, CDC42SE2, CLIC4, AP2B1, INTS3, LDLR, MGLL, OSBPL11, SVOP, EXT2, MAPRE3, IGDCC4, EFR3A,
TTC12, COL25A1, WDFY1, NFS1, BUD31, CNIH1, ERICH3, COMMD3-BMI1, ILK, DHX33, CTSD, SYNGAP1, MAP4, SCN2B, CAMTA2, LNPK, C1QL1, FHL2, UBR5, KIAA1958, DCAF12, FMNL1, ENSG00000255330, ILKAP, CLASP2,
MSL2, ASPNAT, TSLIG2, WNK2, AMIGO1, PLPPR2, TMEM9B, ADGRE5, GNL1, PCDHGB2, IRS2, TRABD2A, FRMPD3, PRPF3, ICAM5, RCC2, XPNPEP1, DNM1, UBE2K, GALNT1, HS3ST2, TOMM6, GABRA1, PIM2, AHCTF1,
SREBF2, FBXL17, AP3M1, KHDRBS3, RBM15B, IGFBP4, ENSG00000262526, TMTC3, CTSA, PHACTR1, ACVRL1, CDH18, SCG3, USP7, DHX15, MTPN, TET3, BACH1, ARID1B, CELF3, PCED1A, TBL1XR1, TANGO2, DPYSL5, CAMK2D,
AGAP1, TUBE1, PAK1, SLC27A2, ZHX1, TUBGCP6, CNTN1, MARK3, POLR3A, BTRC, MICAL3, NRP2, SDHC, COPG1, GTF3C1, CDIP1, TNKS2, CCDC88C, CCDC71, PLXNA2, EEF1G, PHKB, KCNC1, ZDHHC7, MAPKAPK5,
GPC4, PCDHGB1, ZZEF1, FBN2, DPYSL4, ABCF1, CPD, LRRC7, OGDH, G3BP1, BTAF1, FITM2, TOR1B, DOCK1, ACTN2, FHL1, PLXNC1, PEDS1-UBE2V1, GSKIP, STX6, DCLK2, SLC25A16, RTF1, CSDC2, ABR,
LAMP5, VPS13B, HSPA12A, SLC45A4, ABCG2, PPM1A, DYNC1LI1, LGALSL, PIGN, TOLLIP, VPS39, LRFN5, FLRT3, HSD17B10, GOT1, SYTL2, DLGAP2, EIF1AD, ANKS1B, YTHDF3, TLN2, VWF, EIF3L, PEG10, ATP6V0A1,
PCDHAC2, PIGO, MARF1, TSSK2, BHLHE41, CHD7, ELMOD1, TRIM41, KDM4A, ASL, HHIPL1, TULP4, C19orf53, APH1B, KCNA4, UBR1, NEMF, ASPHD1, ANKDD1A, PANK1, BLTP1, ZEB2, MLXIP, PTPRN2, PPME1,
ING4, GPR85, NARF, SUCO, MEIS3, SUPT6H, TMEM33, SFMBT2, LMO2, RUFY2, CNR1, EXOSC10, NISCH, GPM6A, ENSG00000273217, PIKFYVE, NEDD4L, COLGALT1, CUL3, PFKFB3, NDUFV1, MEST, PSMC5, ANKRD11, PCSK2,
ADAM10, ZFAT, AHCYL1, EXOC1, KDM3B, ZFYVE28, RRAGD, TMEM165, PGLS, SNRPA, ACKR3, YJU2, PPIG, NOG, RMND5A, CYFIP1, RSPO3, PDCD4, PPP2R3A, TRPC1, RHOT1, ERG28, UBA7, GSS, DNAAF9,
TRPC5, HYCC2, DBN1, MTNAP1, ITGB7, AP3D1, MRPS27, MARCHF7, APP, PLOD3, CDH11, DTWD1, SMG7, FAM131B, GTPBP4, ZBTB14, TAX1BP3, PRICKLE1, TMEFF1, UBE2Q1, TP53BP2, NOTCH3, NSF, ATRNL1, CDC37L1,
ARHGAP21, MON2, DCAF6, TRIM71, C6orf62, DOP1A, DMXL2, GNG4, HCFC1, LENG1, UHMK1, SMN1, TNR, UBAP2L, HMOX1, CCT4, ARPP21, CMTM6, ANKHD1, APBA1, KCNN2, DENND3, GDA, CANX, MTMR3,
EIF3D, TMUB1, RABL6, CCDC12, YPEL3, AGTPBP1, LRRC75B, SHROOM2, KCNQ5, MINK1, ARID1A, HSPE1, TRAPPC13, SLC20A2, MBD5, CHMP3, SREBF1, FANCI, PRKCA, PPP6R1, ATP1A3, STRAP, MGRN1, HS6ST3, ATXN10,
PDIA3, SEMA4D, PCDHGA6, TARDBP, CTRB2, MICU3, KPNA5, SPTAN1, MSMO1, NCBP3, KIF13B, TAOK1, EBAG9, PIGQ, CSF1R, USP16, KHNYN, LMO4, CDKL5, MYCBP2, GRM5, RAB5C, PTGFRN, TUBA1A, SFRP5,
ARV1, MMP16, MAPKBP1, NPC1, ATP6V1G2-DDX39B, OXTR, NOP2, BCL2, HEATR5B, MRTFB, PAQR8, ENSG00000284952, PRKX, GPR22, CDKN1A, HBA1, CKMT1A, TPD52L2, KPNA4, GGA3, LRFN4, PRSS2, REPS1, KCNH3, KDM3A,
THBS1, FAT1, NEDD9, BBX, SCAMP4, HIPK2, UBAP1, ENSG00000256825, CRNKL1, ANKRD40, CBX6, SAMD4A, FAF1, ENPP2, PINK1, SSTR1, CACNB2, ABCB1, ENSG00000285245, DEAF1, DOT1L, CHRAC1, SCYL1, SLC35B4, ZNF426,
IP6K1, AK3, ROCK2, BACH2, PCNX1, S1PR3, SF3B1, NAB1, CCNT2, HADH, UBXN6, FBXO41, RASAL1, SCD, ZBED1, TARS2, NAP1L5, WDR6, ATP6AP2, RASGRF1, ENSG00000249240, EFTUD2, TP53BP1, JDP2, ANO4,
PDE1B, SIKE1, SLC39A10, NCOA7, PCDH19, SCAMP3, SLC17A6, SLC12A2, HTT, TMEM130, SLC25A3, PCLO, MCM3, JUN, YDJC, UCP2, BLMH, ZNF687, LY75-CD302, TTC39C, YWHAZ, HAS3, TSPYL2, CDC27, RPRD2,
EVL, PSD3, EVI5, MRPL13, KDM6B, ULK1, ATL2, CNNM1, ATMIN, SEMA5B, ZNF512, BAZ1A, ZBTB16, FAM169A, MRPS30, UBE2W, GPS1, GFM2, ACTN4, NUP153, ANAPC11, E2F4, LPCAT2, GAB2, ZXDB,
RORA, PNN, RBM17, GGNBP2, INPP4A, ATP11A, GPT, SEH1L, PLXDC2, PROX1, APOE, CPEB4, GDAP1L1, ATG9A, LONP1, ZNF106, SRGN, KLF5, SCN2A, PITPNM2, DHX9, GEM, EFL1, CHD5, USP11,
TSPYL4, ADGRF5, WDR7, SULF1, CDH8, ENSG00000285542, WWOX, WAPL, ANKLE2, XYLT1, CELF4, CCT5, SLC2A1, METAP2, ACVR2B, TM9SF1, PPARGC1B, YPEL2, PTPRK, HERC1, SLC15A4, BCKDK, ACKR1, TNIK, DGKA,
LAPTM4B, PAN3, SALL1, CDS2, DSCAM, ACAT2, FBXO3, RAPGEF5, ADGRL3, SLC26A11, REV3L, KCNK2, PUM1, GMPR2, TRAPPC3, ZNRF1, PDS5A, PIEZO1, TANC1, WLS, PTPN12, RAB4A, ROBO4, LY6E, SPRED2,
DOCK11, CBX2, PCBP1, MTSS1, DOCK9, ZFTA, DENND11, CNKSR2, TRUB1, EXOC6, AFTPH, ATP2B1, NTRK3, MYO6, MAG, MPI, CTNND2, ANKRD50, NECAP1, PIGT, SP2, EP300, BSN, BOD1L1, ABCC8,
LY75, PATL1, PPP2R5D, KBTBD3, COPS6, IMMT, ENSG00000285238, TUG1, MAPK8IP3, NLGN1, ADAM23, USF2, TRIM33, SLITRK4, DBT, DAPK1, RASSF4, FASN, ZFP36, DDHD2, GSK3A, TFG, PGM2, DUSP8, GSAP,
ENSG00000288725, RUBCN, FAM124A, XPO5, ZFYVE26, HP1BP3, CAMKK2, TBCK, RUSC2, PLEKHH3, SECISBP2L, SV2C, AKAP6, CADPS, ALDOA, PSMD11, GABRA3, TTC17, PNLIP, MFN2, ABCD2, ENSG00000276418, PRRC2B, ABTB3, RYR2,
WASF1, HIVEP3, PPP1R37, ANTXR1, GABRB2, TMEM63B, CDK17, KYAT1, RBM26, DCUN1D4, GABRA5, ANXA2, UROS, TJP1, PGD, OLIG1, SKI, FBXL20, PCMT1, DLGAP1, NOM1, MCTP1, PRKDC, ENSG00000272897, TACC2,
TSLP, NBEAL2, TBC1D23, STOML2, RELCH, DNAJC10, LPP, BRAF, USP19, FURIN, PCIF1, CPT1C, ENSG00000286001, HNRNPH2, ENSG00000273734, UBE2D3, UGGT1, HIPK1, CDC42SE1, B3GNT2, ATAD2B, ADCY1, CEP126, ZNF384, SOX11,
SLC12A4, CIAO3, ASAP1, ZNF536, CTPS2, DCAF7, PSKH1, DAG1, ZMYND11, RNPEP, EIF4G2, ING1, ADD1, GLG1, SMARCC1, SYS1-DBNDD2, SHC4, SHISA4, CDKL2, DCTN4, PCDHGA3, CSE1L, TLE3, SCN3A, MAGED1,
BMI1, TTC19, STX12, PTPN11, ALDH4A1, DOCK3, NAPB, CDO1, UNC80, PLEKHA7, CTNND1, RYBP, AIP, TRNT1, TGFBR2, TENM1, SCRIB, CLCN3, MGST3, PODXL, ENTPD3, RNF123, PDXK, INO80D, OXSR1,
JAK2, TYRO3, NEGR1, COL18A1, CCNQ, TOM1, LMTK2, KXD1, PCDHGA5, MEGF10, DIP2A, NBAS, MARK1, AKAP11, ACVR1B, PLEKHA1, DSEL, WIPF1, DTX3, NCOA1, WDR3, CCDC47, ARFGAP3, DMXL1, MLLT1,
ELF2, LPIN2, FAT3, BRD4, PPP1R12B, IGFBP1, LIMK2, TSLIG3C, BRD2, RAPGEF2, DICER1, SELENOF, MECOM, GNAI2, MAP2, MPRIP, REPS2, HEATR5A, TGFBR1, DIP2B, IGSF8, UNC5D, LZTS2, EOMES, DERL2,
NUCB1, HUWE1, YTHDF1, CACNA2D1, WDR44, CAMSAP1, MTDH, CSNK1A1, PHIP, ATP8A2, CKB, STAC2, LRRC8A, STEAP3, SCN1B, PHTF2, GPATCH8, DNAJC6, MDFIC, ODC1, HECTD1, PKIA, TTYH1, MYO1E, MDGA1,
SH3GL2, TRIM3, OTX1, KATNB1, TIMM9, PARD6B, DNAJC5, GRAMD1B, ARID2, CXCL2, RALGDS, SMOC1, PCDHGA10, PCDHGC3, ARPC5, DARS1, SMC5, GAK, HSPA9, DCUN1D5, SLC9A7, ABLIM3, CHLSN, PI4KA, MSH2,
PCDH1, ATP13A2, ASS1, HID1, BAZ1B, ZFHX2, STIP1, DMRTA2, PHACTR3, PSMD7, GYG2, NUP93, BHLHE40, NHP2, CLVS2, RPS18, LONRF3, PRKAR2B, IBTK, COMTD1, FRYL, KLHL36, RSBN1, KIF2A, FLNB,
FLNA, SEMA6D, S100B, PHB1, MFF, SLC41A3, BRINP1, TRAFD1, DNAJA3, RAMAC, NAPG, ATN1, SYNJ2, TMPO, BAG6, BLTP3B, IGF1R, EXOC6B, ACACB, FZD5, DLG2, HSF1, HACE1, TMEM127, UGCG,
MLF2, ADCY5, DNAJC4, SPPL3, PRRT1, WNK1, ZFHX3, IL6ST, GRIN2B, MACROD2, SNX4, PANK4, ENSG00000285827, NRXN3, DISP2, GALR1, UBE2V1, IGFBP3, ITGA6, GOLGA2, ENSG00000198211, CTCF, IRAK1, IQGAP1, ERBB4,
IPO7, BMPR2, IPO13, FZD3, DGCR2, SLIT2, VTI1B, ADGRB3, KLHL7, EVI5L, CORO6, ADAR, SEPHS1, PIP5K1C, SLIT1, RBM4B, BICRA, PTPN13, ATP7A, APLP2, NDUFS8, C1QTNF4, STAB1, TIAM1, HTATSF1,
MBOAT7, MINDY3, PGM1, PPHLN1, AKIRIN2, PAK2, TLN1, TUFM, NAV1, ENSG00000254692, HCN1, FOS, ARRB2, LRRC8B, SYN2, UBE2O, GPD1L, PALLD, LARP1, ICMT, LAMTOR4, SYNE1, UBE2H, PCK1, STK4,
PRKAG1, VPS13D, TCEA2, NFE2L1, ZNF282, CLU, LIMCH1, VWA8, CREG2, CPQ, CDK5R1, GPAA1, CDK19, SYT9, SEC24A, PHF10, EFCAB14, ENSG00000285991, LDHA, PPP6C, AKTIP, LRRFIP2, FNBP1L, CCP110, RNF19A,
SPNS2, SLC8A2, SLC25A25, ITGA1, PCNP, RAI1, PRKCE, LRWD1, DNAH7, ATP8A1, FAM13C, AMOTL2, NHSL1, LPCAT3, RORB, HDAC6, SYNGR1, PTP4A1, BTBD7, DAAM1, RPL35, TMEM63A, RAB13, EIF4B, SOCS5,
NFKB1, NCAN, EXTL2, CKAP5, CFAP43, CREBBP, ALDH2, ANKRD17, NR2F2, FUT9, SLC39A11, CHD4, ZSWIM6, ANXA11, TCP1, DOCK4, GABARAP, GNS, TSC2, NCAM2, CLSTN2, KIAA1671, NUP210, ENSG00000286239, TENM3,
CELF6, QARS1, CCDC91, TCF19, UBR3, PSMD4, LIMS2, FH, SLC6A1, LAMC3, RCN1, SOCS6, ITGB1BP1, RNF7, ETS2, BCL2L13, ENSG00000285641, MAP3K5, RASA3, APBB1, NPPC, RSPRY1, CIT, NEO1, PCDHGC5,
TMSB4X, PGS1, HIGD2A, RHPN2, CAMKK1, YIF1B, HDAC5, CAPZB, RAB3C, HSDL1, TROAP, PDIA6, TMEM235, SIPA1L1, GOLGA7, MTSS2, RAF1, TIRAP, RAD23B, CRYZ, MAP2K4, ANKRD52, PTPN23, MBD6, MACF1,
TBR1, ZFYVE1, ZDHHC2, MEF2A, KPNB1, NOXA1, NSD3, PQBP1, CABIN1, PSME4, SOCS4, ARL6IP1, SF3A3, PDGFRB, KCND2, ITSN1, CFAP298, LAMTOR2, SMARCA1, ELAVL2, SEPTIN6, CCNK, PLEKHM3, DENND6A, HACD3,
TMEM101, FYCO1, FAHD2A, ARPC3, BBS2, ZC3H7B, WNT5A, ZNF230, PDE4B, PCDHGA12, PEX5L, ZMIZ2, FYRD1, CAMTA1, CNOT12, NUFIP2, R3HDM1, TXNL1, GPCPD1, CYP51A1, DRP2, SMAD7, HMCES, ENSG00000290315, LMNB2,
ABCA3, MARCHF6, WWTR1, ATG14, CCDC186, EOGT, SLC5A3, TIGD4, RBM5, XPO4, RAB3GAP1, SDCBP, ADIPOR2, MIDN, RPL13, CNTNAP1, FLOT1, MDH2, RNF31, KCNH7, TAB3

Targets supported by HITS-CLIP, Luciferase Reporter Assay, Microarrays, Western Blot, qPCR (1):
GMNN

Targets supported by HITS-CLIP, Luciferase Reporter Assay, Western Blot, qPCR (1):
MET

Targets supported by HITS-CLIP, Microarrays (10):
ANLN, CAV1, CCNA2, CENPF, COL12A1, FAM171B, FN1, MCM6, PYGB, TENM2

Targets supported by HITS-CLIP, Microarrays, PAR-CLIP (1):
CCNB1

Targets supported by HITS-CLIP, PAR-CLIP (60):
- AARS1 (alanyl-tRNA synthetase 1)
- ACTB (actin beta)
- AP1G1 (adaptor related protein complex 1 subunit gamma 1)
- ARHGEF12 (Rho guanine nucleotide exchange factor 12)
- ASH1L (ASH1 like histone lysine methyltransferase)
- ASNS (asparagine synthetase (glutamine-hydrolyzing))
- BAZ2A (bromodomain adjacent to zinc finger domain 2A)
- CCN2 (cellular communication network factor 2)
- CELF2 (CUGBP Elav-like family member 2)
- CERS2 (ceramide synthase 2)
- CHD1 (chromodomain helicase DNA binding protein 1)
- CNOT6 (CCR4-NOT transcription complex subunit 6)
- CYFIP2 (cytoplasmic FMR1 interacting protein 2)
- DDX17 (DEAD-box helicase 17)
- DPYSL3 (dihydropyrimidinase like 3)
- E2F3 (E2F transcription factor 3)
- ENAH (ENAH actin regulator)
- EPHA4 (EPH receptor A4)
- ERLIN1 (ER lipid raft associated 1)
- EXTL3 (exostosin like glycosyltransferase 3)
- FEM1B (fem-1 homolog B)
- GPI (glucose-6-phosphate isomerase)
- KDM6A (lysine demethylase 6A)
- KMT2A (lysine methyltransferase 2A)
- LNPEP (leucyl and cystinyl aminopeptidase)
- LRP1 (LDL receptor related protein 1)
- MED13 (mediator complex subunit 13)
- MKNK2 (MAPK interacting serine/threonine kinase 2)
- NFAT5 (nuclear factor of activated T cells 5)
- NOTCH1 (notch receptor 1)
- NR3C1 (nuclear receptor subfamily 3 group C member 1)
- NR6A1 (nuclear receptor subfamily 6 group A member 1)
- NSD1 (nuclear receptor binding SET domain protein 1)
- OAZ1 (ornithine decarboxylase antizyme 1)
- PHACTR4 (phosphatase and actin regulator 4)
- PIK3R4 (phosphoinositide-3-kinase regulatory subunit 4)
- POU2F1 (POU class 2 homeobox 1)
- PPP2CA (protein phosphatase 2 catalytic subunit alpha)
- PSMD3 (proteasome 26S subunit, non-ATPase 3)
- PTPN4 (protein tyrosine phosphatase non-receptor type 4)
- RAB22A (RAB22A, member RAS oncogene family)
- RBM12 (RNA binding motif protein 12)
- SERINC1 (serine incorporator 1)
- SLC25A44 (solute carrier family 25 member 44)
- SNX12 (sorting nexin 12)
- SON (SON DNA and RNA binding protein)
- STC2 (stanniocalcin 2)
- TANC2 (tetratricopeptide repeat, ankyrin repeat and coiled-coil containing 2)
- TM9SF3 (transmembrane 9 superfamily member 3)
- TMEM170A (transmembrane protein 170A)
- TNPO1 (transportin 1)
- TNRC6B (trinucleotide repeat containing adaptor 6B)
- USP47 (ubiquitin specific peptidase 47)
- ZBTB18 (zinc finger and BTB domain containing 18)
- ZFR (zinc finger RNA binding protein)
- ZNF207 (zinc finger protein 207)
- ZNF366 (zinc finger protein 366)
- ZNF367 (zinc finger protein 367)
- ZNF385D (zinc finger protein 385D)
- ZYG11B (zyg-11 family member B, cell cycle regulator)

Targets supported by HITS-CLIP, PAR-CLIP, qCLASH (1):
HIF1A

Targets supported by HITS-CLIP, Western Blot (1):
- PDGFRA (platelet derived growth factor receptor alpha)

Targets supported by HITS-CLIP, qCLASH (1):
- MT-ND4 (mitochondrially encoded NADH dehydrogenase 4)

Targets supported by Luciferase Reporter Assay (1):
- ERBB2 (erb-b2 receptor tyrosine kinase 2)

Targets supported by Luciferase Reporter Assay, Microarrays, Western Blot (1):
- CDC25A (cell division cycle 25A)

Targets supported by Luciferase Reporter Assay, Microarrays, Western Blot, qPCR (1):
CCNE2

Targets supported by Luciferase Reporter Assay, Western Blot (1):
- CDK6 (cyclin dependent kinase 6)

Targets supported by Luciferase Reporter Assay, Western Blot, qPCR (2):
HDAC1, SIRT1

Targets supported by Microarrays (105):
HELLS, CTSV, NUSAP1, CLSPN, TTK, AREG, CDA, CENPI, XRCC2, H3C11, CDC6, ERCC6L, NCAPG2, VCAN, ANKRD22, KIF23, IVL, DLGAP5, RAD51AP1, CCNB2, SPRR2D, CEP55, CRIP2, SKA1, TRIP13,
DSCC1, CENPK, KIF4A, SPARC, DIAPH3, PI3, SPAG5, MKI67, CDH6, SERPINE2, BUB1B, EXO1, UBE2C, SPRR2E, TPX2, ZNF578, ESCO2, PLA2G4E, MAD2L1, NUF2, GUCY1A1, KIF20A, NDC80, PTTG1, NCAPG,
FAM111B, POSTN, WDR76, PRC1, CENPE, PTHLH, H1-1, H1-5, LTBP2, KRT16, PBK, LMCD1, ASF1B, TGFBI, CKAP2L, KNL1, BUB1, ARHGAP11A, A2ML1, CRCT1, TK1, SPRR2B, CDC20, MCM5, NRG1,
MCM10, CDKN3, CRABP2, SPRR2G, CCNA1, RRM2, PLK4, TYMS, PRR11, RHCG, PLK1, SPC25, CDK1, AURKA, S100A8, WDHD1, ARHGDIB, CDC45, CDCA7, H2BC14, LYPD3, JAG1, IQGAP3, DTL, NCAPH,
SHCBP1, KIF11, SLC39A8, DEPDC1, HJURP

Targets supported by Microarrays, PAR-CLIP (2):
TOP2A, VIM

Targets supported by PAR-CLIP (104):
AGO1, ARHGDIA, ATP1A1, ATP5F1A, ATP5PD, ATPAF1, AVL9, BAG4, BTG2, BUB3, CASP8AP2, COPS2, CSTB, DDIAS, DDX24, DDX42, DHX40, DLL1, DNAJB12, DNMT3B, DPP8, EN2, ENKUR, ERVK3-1, ETV5,
FDFT1, FRMD4B, GAN, GNB1, GOLPH3, GPR158, GPR63, HOXA13, HOXB8, ID4, ILF3, JADE3, JMJD1C, KBTBD6, KLF2, KMT2D, KPNA2, LMNB1, LRBA, MACROH2A1, MAPRE1, MDM4, MISO1, MNX1, MT-CO1,
MT-ND1, MYC, MYSM1, NACC2, NDUFA12, NOC2L, NUP160, NUP62, PARP1, PCSK5, PGRMC1, PLPP1, PNMA2, PUM2, QPRT, RAB12, RAB1A, RANBP6, RBFOX2, RBPJ, RNF145, RTRAF, SACS, SALL2, SAMD8,
SESN1, SESN3, SHISA3, SINHCAF, SLC19A2, SMG9, SNIP1, SOX4, SP3, SRI, SRSF4, STAG2, STK38, SURF4, SYNE2, SYNPO, TAF1A, TAS1R2, TNFRSF10B, TUBGCP4, USP14, VAMP3, YOD1, ZBTB22, ZEB1,
ZHX2, ZNF503, ZNF543, ZNF549

microRNA: hsa-miR-449b-5p
